GO Biological Process 2018
Organism: Saccharomyces cerevisiae
Source: YeastEnrichr
Each entry lists genes annotated to a Gene Ontology biological process.

## HSL1
Genes: MRK1, CDC43, PBS2, GPI8, VPS34, STE11, BUB1

## regulation of cytoplasmic translation (GO:2000765)
Genes: GIS2, TMA108, TPK3, TPK2, TUB4, PSK2, SKP1

## positive regulation of DNA-dependent DNA replication initiation (GO:0032298)
Genes: RFM1, SUM1, DBF4, FKH1, FKH2

## mitochondrial mRNA processing (GO:0090615)
Genes: MSS18, AI1, MNE1, AI2, PET54, BI3, BI4, CBP2

## rRNA base methylation (GO:0070475)
Genes: EMG1, RCM1, BMT6, BMT5, NOP2, BUD23, TRM112

## ncRNA polyadenylation (GO:0043629)
Genes: PAP1, PAP2, AIR1, AIR2, TRF5, MTR4

## nuclear mRNA surveillance of mRNA 3'-end processing (GO:0071031)
Genes: RRP40, RRP6, RRP4, PAP2, AIR1, AIR2, MTR4, MPP6

## nuclear polyadenylation-dependent snoRNA catabolic process (GO:0071036)
Genes: RRP6, PAP2, AIR1, AIR2, TRF5

## nuclear polyadenylation-dependent snRNA catabolic process (GO:0071037)
Genes: RRP6, PAP2, AIR1, AIR2, TRF5

## regulation of mitotic metaphase/anaphase transition (GO:0030071)
Genes: SWM1, APC4, CDH1, UBC11, MND2, APC11, APC5, CDC20

## oligopeptide transport (GO:0006857)
Genes: PTR2, OPT1, YGL114W, DAL5, OPT2

## protein N-linked glycosylation via asparagine (GO:0018279)
Genes: OST6, WBP1, KRE5, OST1, OST3, STT3

## MFT1
Genes: THO2, MEX67

## pyridoxine metabolic process (GO:0008614)
Genes: SNZ2, SNZ3, RKI1, SNZ1, SNO3, SNO1, SNO2

## pyridoxine biosynthetic process (GO:0008615)
Genes: SNZ2, SNZ3, RKI1, SNZ1, SNO1

## magnesium ion transport (GO:0015693)
Genes: MNR2, ALR2, ALR1, MRS2, MFM1, MME1

## nitrogen catabolite activation of transcription (GO:0090294)
Genes: GCN4, UGA3, DAL82, GAT1, YAP7, GLN3, DAL81, URC2

## cellular amino acid catabolic process (GO:0009063)
Genes: BAT2, UGA3, BAT1, UGA2, UGA1, CHA4, ARO80

## U1 snRNA 3'-end processing (GO:0034473)
Genes: SKI6, RRP6, RRP43, RRP42, RRP45, RNT1

## regulation of phospholipid translocation (GO:0061091)
Genes: SNG1, YPK1, NCE102, OPT2, FPK1

## negative regulation of invasive growth in response to glucose limitation (GO:2000218)
Genes: SFL1, NRG1, NRG2, DIG1, DIG2, SIP4

## regulation of phosphate transport (GO:0010966)
Genes: PHO90, PHO91, AFT2, PHO87, PHO86

## histone methylation (GO:0016571)
Genes: HMT1, HSL7, SET5, NOP1, LGE1, SET2

## regulation of exocytosis (GO:0017157)
Genes: SRO7, SEC4, GYL1, SRO77, SWF1, SFH5, RHO3, CDC42

## cellular response to water deprivation (GO:0042631)
Genes: SIP18, ATH1, ROQ1, STF2, NTH1, TPS1, YNL190W

## nucleolus organization (GO:0007000)
Genes: TOF2, LRS4, FOB1, NET1, RPD3, CSM1

## regulation of nucleocytoplasmic transport (GO:0046822)
Genes: SLT2, NUP145, MSN5, NUP192, CRM1

## hexose catabolic process (GO:0019320)
Genes: AMS1, GRE3, PGM2, RBH2, PGM1

## multivesicular body sorting pathway (GO:0071985)
Genes: DID2, DID4, ENT3, SNA3, VPS24, MVB12, SNA2

## mitochondrion localization (GO:0051646)
Genes: ARC18, PUF3, MDM36, YPT11, MDM10, JSN1, ARP2, NUM1

## azole transport (GO:0045117)
Genes: HIP1, NRT1, THI7, AZR1, THI72, TPC1

## regulation of protein catabolic process (GO:0042176)
Genes: MAC1, RSP5, AMA1, RPT1, RPT2, MRK1, CDC20

## protein neddylation (GO:0045116)
Genes: ULA1, HRT1, RUB1, UBA3, UBC12, SKP1, DCN1

## acetyl-CoA biosynthetic process (GO:0006085)
Genes: ACS1, LAT1, PDA1, PDB1, PDX1, ACS2

## pyrimidine nucleobase metabolic process (GO:0006206)
Genes: FCY1, URA8, URA7, PHM8, SDT1

## vitamin transport (GO:0051180)
Genes: BIO5, NRT1, THI7, VHT1, MCH5, TPN1, THI72

## mitotic actomyosin contractile ring assembly (GO:1903475)
Genes: HOF1, IQG1, BNR1, TPM2, PFY1, TPM1, BNI1

## positive regulation of helicase activity (GO:0051096)
Genes: MSH3, MTE1, MSH6, MSH2, RIM1, SQS1

## negative regulation of Arp2/3 complex-mediated actin nucleation (GO:0034316)
Genes: BBC1, LSB1, PIN3, CRN1, SLA1, AIM7

## snoRNA transcription (GO:0009302)
Genes: SSU72, CTR9, RTF1, PAF1, TBF1

